Set: hsa-miR-4520b-3p
Species: Homo sapiens
Database: Harmonizome dataset TargetScan Predicted Nonconserved microRNA Targets
Link: http://www.targetscan.org/cgi-bin/targetscan/vert_70/targetscan.cgi?mirg=hsa-miR-4520b-3p
Set type: microRNA
Association: target gene-microRNA associations predicted using nonconserved miRNA seed sequences
Measurement: association by computational motif search

Genes (230):
SIRT3, PRSS55, NFE2L3, SCAPER, FYB2, RELN, DMRTC2, MSRB2, TMX4, ADORA2A, NBPF15, NBPF11, NBPF3, IGSF10, SELENOP, GDA, ANKRD29, MGAT2, PPFIA1, PSORS1C1, JAK1, MSX2, STAMBP, PJA1, PIGA,
PKD1L2, F11, IQCK, ZCCHC2, CD163L1, CYSTM1, SPTLC3, LPIN2, DGKI, CNR1, GABRG2, HS2ST1, IQCH, ZNF629, RNF217, SERPINB3, GCC1, CEP63, YIPF4, YARS2, GATA6, AGPAT3, SLC4A5, SLC16A9, PPCS,
NT5E, OGA, MSL3, SIGLEC6, UPP1, LYZL1, SLC35E2A, LYZL2, SLC25A27, CCDC34, MYOCD, LOC100129636, CRACD, PDE6A, RAP1GDS1, ZNF678, SLC35E2B, TBX3, CLASP2, ZNF577, ZNF618, MAPKAPK2, SLC30A5, KIF2B, IL38,
PLAAT5, CDYL, CDH1, LEPR, GLCCI1, SLCO2A1, ACSL5, MB21D2, PRKAA1, HS6ST2, SGIP1, RHAG, CDC23, TXNRD1, ZFP41, ADAMTS13, TMEM101, BNIP3, NME9, EIF2AK3, PLGLB1, PLGLB2, ZNF84, MYO5B, SOCS4,
VEZT, KCNV1, KPRP, SNX8, AQR, SH3D19, HTR7, SLC44A1, GCNT4, SCAMP1, STARD7, RBP7, RCN2, SPHKAP, ZNF510, CCDC51, ERCC1, ZNF764, MROH1, EXTL2, CLEC18A, C5orf15, NADK2, ELOVL4, ADGRG2,
NLRP9, RPS6KB1, DEFB4A, HOOK3, CLEC18B, ZNF93, CLEC18C, BRSK2, FRMPD2, WDCP, CDCA7, PDYN, LINC01205, POLR2C, TRIM60, DEFB4B, ACTMAP, NXT2, SPRY2, CD46, MYRIP, AHCYL1, KCNJ15, CYP26A1, EHD4,
CREB5, EIF1, THNSL1, HNRNPD, TP73, FAM120AOS, AARSD1, NHLH1, FASTKD2, UNC5D, FAM111B, GLRX, FCRL4, ZNF555, RGS6, SFR1, RBMS3, SLC22A15, ATP8A1, OPCML, ST8SIA4, CCDC170, CREB3, SUDS3, ELK3,
TNS1, SIKE1, CERT1, SLC22A20P, DCP2, ANKRD50, BBS12, PANK3, CLEC4F, NIBAN1, PDZD2, SMYD1, UBE2L3, MCTP2, KRT38, GPR22, RPL32, DYRK1A, SART3, TENM2, SH2D4B, BSPRY, TGFBR2, CDHR1, NRCAM,
PDP2, DTNA, VIPAS39, TXNL4A, IRAK1, ACP1, CYP3A5, SMAD5, ZBTB8B, GRK6, NEK11, VPS13C, FBXW7, KLF1, GRP, HIGD1A, SNRPE, SPAG9, DSG1, KIT, VAMP4, HCAR1, LIN28A, PCDHB7, ABCA13,
WHRN, CASP2, KCNJ14, EPHA6, PPHLN1
